Organism: Drosophila melanogaster
Source: FlyEnrichr library KEGG 2019
Set type: genes taking part in a curated pathway

Genes (29):
Gad1, Gfat1, Agxt, Argl, Ssadh, Prat, Gdh, CG1640, Daao1, AsnS, b, Ass, GLS, CG9674, Prat2, Adss, Gabat, Got2, Got1, CG6661, Adsl, P5CDh1, bb8, Gs2, CG8132,
Gfat2, CG11241, Gs1, r

Set: Alanine, aspartate and glutamate metabolism
